Organism: Drosophila melanogaster
Source: FlyEnrichr library GO Biological Process 2018
Set type: genes annotated to a Gene Ontology biological process

Genes (20):
- CG15208 (uncharacterized protein)
- CG14995 (uncharacterized protein)
- Tektin-A (Tektin A)
- Plp (Pericentrin-like protein)
- Ccdc39 (Coiled-coil domain containing protein 39)
- CG3085 (uncharacterized protein)
- Tektin-C (Tektin C)
- tilB (touch insensitive larva B)
- CG12395 (uncharacterized protein)
- CG10958 (uncharacterized protein)
- tous (testes of unusual size)
- CG10510 (uncharacterized protein)
- CG16719 (uncharacterized protein)
- Dnaaf5 (Dynein axonemal assembly factor 5)
- CG30259 (uncharacterized protein)
- CG10839 (uncharacterized protein)
- CG34124 (uncharacterized protein)
- ODA-Dnal1 (Outer dynein arm dynein axonemal light chain 1)
- Rsph9 (Radial spoke head protein 9)
- CG32819 (uncharacterized protein)

Set: cilium-dependent cell motility (GO:0060285)
